Smarca5 (SNF2 related chromatin remodeling ATPase 5)
Mus musculus, TransmiR v3, ChIP-seq

Level 1: binding at a predicted promoter (33):
- mmu-mir-101c
- mmu-mir-12187
- mmu-mir-12206
- mmu-mir-125b-1
- mmu-mir-143
- mmu-mir-145a
- mmu-mir-185
- mmu-mir-1893
- mmu-mir-193a
- mmu-mir-195a
- mmu-mir-28a
- mmu-mir-3962
- mmu-mir-497a
- mmu-mir-5112
- mmu-mir-5136
- mmu-mir-6236
- mmu-mir-6537
- mmu-mir-688
- mmu-mir-6896
- mmu-mir-6917
- mmu-mir-6927
- mmu-mir-6947
- mmu-mir-6991
- mmu-mir-6995
- mmu-mir-7012
- mmu-mir-7025
- mmu-mir-7065
- mmu-mir-718
- mmu-mir-7237
- mmu-mir-7653
- mmu-mir-8105
- mmu-mir-8109
- mmu-mir-92b

Level 2: binding at a promoter supported by high-throughput data (44):
- mmu-let-7a-2
- mmu-mir-100
- mmu-mir-1931
- mmu-mir-26a-2
- mmu-mir-26b
- mmu-mir-29b-2
- mmu-mir-29c
- mmu-mir-3084-1
- mmu-mir-3087
- mmu-mir-3092
- mmu-mir-331
- mmu-mir-3473g
- mmu-mir-491
- mmu-mir-5106
- mmu-mir-5122
- mmu-mir-5132
- mmu-mir-546
- mmu-mir-5709
- mmu-mir-6402
- mmu-mir-6418
- mmu-mir-6898
- mmu-mir-6905
- mmu-mir-6914
- mmu-mir-6915
- mmu-mir-694
- mmu-mir-6958
- mmu-mir-6966
- mmu-mir-6967-1
- mmu-mir-6967-2
- mmu-mir-697
- mmu-mir-6979
- mmu-mir-6984
- mmu-mir-6999
- mmu-mir-7002
- mmu-mir-7022
- mmu-mir-7028
- mmu-mir-7037
- mmu-mir-7090
- mmu-mir-7117
- mmu-mir-744
- mmu-mir-7648
- mmu-mir-7661
- mmu-mir-7665
- mmu-mir-8107
